SKF-86002
Homo sapiens, Probes & Drugs

Targets (27):
- CDC42 (cell division cycle 42): inhibitor; biochemical pActivity 5.82
- MAPK14 (mitogen-activated protein kinase 14): inhibitor; biochemical pActivity 6.96; cellular pActivity 6.52
- CSNK1E (casein kinase 1 epsilon): inhibitor; biochemical pActivity 6.8
- LEF: biochemical pActivity 4.8
- HSD17B10 (hydroxysteroid 17-beta dehydrogenase 10): biochemical pActivity 4.7
- PRKAG1 (protein kinase AMP-activated non-catalytic subunit gamma 1): inhibitor; biochemical pActivity 6.85
- MAPK9 (mitogen-activated protein kinase 9): inhibitor; biochemical pActivity 6.04
- MAPK13 (mitogen-activated protein kinase 13): biochemical pActivity 5.26
- ALOX15 (arachidonate 15-lipoxygenase): biochemical pActivity 6.3
- MAPK10 (mitogen-activated protein kinase 10): inhibitor; biochemical pActivity 6.1
- ALOX5 (arachidonate 5-lipoxygenase): cellular pActivity 5.0
- NNT (nicotinamide nucleotide transhydrogenase): inhibitor; biochemical pActivity 5.81
- ILK (integrin linked kinase): inhibitor; biochemical pActivity 6.83
- COQ8A (coenzyme Q8A): inhibitor; biochemical pActivity 7.13
- MAPK11 (mitogen-activated protein kinase 11): biochemical pActivity 5.26
- CYP3A4 (cytochrome P450 family 3 subfamily A member 4): biochemical pActivity 4.8
- LIMK1 (LIM domain kinase 1): inhibitor; biochemical pActivity 5.75
- MAP2K2 (mitogen-activated protein kinase kinase 2): inhibitor; biochemical pActivity 6.9
- MAPK12 (mitogen-activated protein kinase 12): biochemical pActivity 5.26
- CSNK1A1 (casein kinase 1 alpha 1): inhibitor; biochemical pActivity 6.42
- HPGD (15-hydroxyprostaglandin dehydrogenase): biochemical pActivity 4.5
- RIPK2 (receptor interacting serine/threonine kinase 2): inhibitor; biochemical pActivity 5.96
- PTGS1 (prostaglandin-endoperoxide synthase 1): biochemical pActivity 5.27
- MAPKAPK2 (MAPK activated protein kinase 2): inhibitor; biochemical pActivity 6.2
- CSNK1D (casein kinase 1 delta): inhibitor; biochemical pActivity 7.01
- VDAC3 (voltage dependent anion channel 3): inhibitor; biochemical pActivity 5.74
- KDM4E (lysine demethylase 4E): biochemical pActivity 4.5
